Organism: Homo sapiens
Source: Gene Ontology annotations
Aspect: biological process
Evidence codes: IBA biological aspect of ancestor; IMP mutant phenotype

Genes annotated directly (3):
- PALS1 (protein associated with LIN7 1, MAGUK p55 family member): involved in, IMP (part of urothelium) PMID:23201090; IBA
- LIN7C (lin-7 cell polarity scaffold C): involved in, IMP (part of urothelium) PMID:23201090
- ARHGAP12 (Rho GTPase activating protein 12): involved in, IMP (part of urothelium) PMID:23201090

Further genes annotated to more specific terms (37):
LRG1, ITGB5, ITGAV, ITGB3, TOR1A, DLL4, BMP7, MMP12, ADAM17, RHOC, COL5A1, ARHGAP35, ITGB1, MEGF8, ARHGAP24, TBX20, PDCD10, HBEGF, WNT7A, CARMIL2, CD151, RHOA, NOTCH1, BMP5, PLET1,
FLRT3, SOX11, CEACAM1, TMEFF2, ACVRL1, PHACTR4, ITGA5, CD44, FLNA, MRTFA, PDPN, DDR1

GO term: morphogenesis of an epithelial sheet
The process in which the anatomical structures of an epithelial sheet are generated and organized. An epithelial sheet is a flat surface consisting of closely packed epithelial cells.
Identifier: GO:0002011
Parent terms: is a morphogenesis of an epithelium
Child terms with annotated genes: pericardium morphogenesis (6); closure of optic fissure (2); epiboly (29)
